Organism: Homo sapiens
Source: Probes & Drugs

Targets (5):
- MAPT (microtubule associated protein tau): biochemical pActivity 4.65
- AMPC: biochemical pActivity 6.0
- LMNA (lamin A/C): biochemical pActivity 4.8
- ALDH1A1 (aldehyde dehydrogenase 1 family member A1): biochemical pActivity 4.6
- RORC (RAR related orphan receptor C): biochemical pActivity 4.45

Compound: WAY-389641
